FMN reductase (NADH) activity
Saccharomyces cerevisiae S288C, Gene Ontology annotations

Catalysis of the reaction: FMNH2 + NAD+ = FMN + NADH + 2 H+.

Identifier: GO:0052874
Synonyms: NADH dehydrogenase (FMN) activity
Parent terms: is a FMN reductase [NAD(P)H] activity
Aspect: molecular function
Evidence codes: IEA electronic annotation

Genes annotated directly (1):
- LOT6 (flavin-dependent quinone reductase): enables, IEA
